T-helper 1 type immune response (GO:0042088)
Homo sapiens, miEAA, GO Annotations indirect mature

microRNAs (75):
hsa-let-7b-5p hsa-let-7i-5p hsa-miR-1-3p hsa-miR-103b hsa-miR-1250-3p hsa-miR-130a-3p hsa-miR-141-5p hsa-miR-1468-3p hsa-miR-146a-5p hsa-miR-146b-5p hsa-miR-148a-5p hsa-miR-153-5p hsa-miR-16-5p hsa-miR-181b-2-3p hsa-miR-1910-3p hsa-miR-197-3p hsa-miR-204-5p hsa-miR-21-5p hsa-miR-211-5p hsa-miR-22-5p hsa-miR-24-3p hsa-miR-2682-5p hsa-miR-26b-5p hsa-miR-3148 hsa-miR-324-3p
hsa-miR-335-3p hsa-miR-335-5p hsa-miR-346 hsa-miR-34b-5p hsa-miR-3614-3p hsa-miR-3658 hsa-miR-3978 hsa-miR-4279 hsa-miR-4284 hsa-miR-449c-5p hsa-miR-4659a-3p hsa-miR-4659b-3p hsa-miR-4690-3p hsa-miR-4694-3p hsa-miR-4698 hsa-miR-4705 hsa-miR-4738-3p hsa-miR-4742-3p hsa-miR-4755-5p hsa-miR-5006-3p hsa-miR-502-5p hsa-miR-508-5p hsa-miR-526b-5p hsa-miR-548g-3p hsa-miR-5584-3p
hsa-miR-5685 hsa-miR-5692a hsa-miR-5696 hsa-miR-579-3p hsa-miR-6069 hsa-miR-6077 hsa-miR-6124 hsa-miR-623 hsa-miR-627-3p hsa-miR-630 hsa-miR-6511a-3p hsa-miR-6511a-5p hsa-miR-6511b-3p hsa-miR-6512-3p hsa-miR-664b-3p hsa-miR-6720-5p hsa-miR-6808-5p hsa-miR-6832-3p hsa-miR-6849-3p hsa-miR-6875-3p hsa-miR-6893-5p hsa-miR-7-5p hsa-miR-766-3p hsa-miR-940 hsa-miR-942-5p
